Gene set: Clinical Chorioamnionitis
Species: Homo sapiens
Database: Harmonizome dataset DisGeNET Gene-Disease Associations
Link: https://www.disgenet.org/browser/0/1/0/C3831078
Set type: disease
Association: gene-disease associations curated from genetic association studies
Measurement: genetic association by data aggregation from genome-wide association and other genetic association studies

Genes (8):
COX8A, TST, PYCARD, CSF3, IL6, PRPH2, STS, MMP8
